Organism: Drosophila melanogaster
Source: FlyBase gene groups

Members (2):
- Ate1 (Arginyltransferase 1)
- Tg (Transglutaminase)

Gene group: Unclassified aminoacyltransferases (AAGT-U)
Identifier: FBgg0002091
Parent terms: subgroup of Aminoacyltransferases (AAGT)
